Organism: Rattus norvegicus
Source: Rat Genome Database disease ontology annotations
Evidence codes: ISO sequence orthology

Genes annotated directly (1):
- Hdac5 (histone deacetylase 5): ISO from CTD PMID:17988634

Disease: adjustment disorder
A disease of mental health that is an abnormal and excessive emotional and behavioral reaction to a life stress that develops within 3 months of a life stress, and which is stronger or greater than what would be expected for the type of event that occurred.
Identifier: DOID:507
Synonyms: adjustment disease; adjustment disorders; adjustment reaction; anniversary reaction; reactive depression; reactive disorder
Parent terms: is a Trauma and Stressor Related Disorders
